# nuclear import signal receptor activity

Organism: Rattus norvegicus
Source: Gene Ontology annotations
Aspect: molecular function
Evidence codes: IBA biological aspect of ancestor; IDA direct assay; IEA electronic annotation; ISO sequence orthology

Combining with a nuclear import signal (NIS) on a cargo to be transported, to mediate transport of the cargo through the nuclear pore, from the cytoplasm to the nuclear lumen. The cargo can be either a RNA or a protein.

Genes annotated directly (9):
- Ipo5 (importin 5): enables, IEA; ISO
- Snupn (snurportin 1): enables, IEA
- Ipo4 (importin 4): enables, IBA; IEA; ISO
- Hikeshi (heat shock protein nuclear import factor hikeshi): enables, IBA; ISO
- Kpna1 (karyopherin subunit alpha 1): enables, IDA (has input Nsmf; part of NLS-bearing protein import into nucleus) PMID:18303947; IEA; IBA; ISO
- Kpnb1 (karyopherin subunit beta 1): enables, IBA; ISO
- Ipo9 (importin 9): enables, IBA; IEA; ISO
- Nutf2 (nuclear transport factor 2): enables, IDA PMID:9822603; IBA
- Tmco6 (transmembrane and coiled-coil domains 6): enables, IEA

Genes annotated directly: enables, IBA (5):
Ipo13, Ipo7, Ipo8, Ranbp6, Tnpo2

Genes annotated directly: enables, IEA; IBA; ISO (4):
- Kpna2 (karyopherin subunit alpha 2)
- Kpna2l1 (karyopherin subunit alpha 2 like 1)
- Kpna4 (karyopherin subunit alpha 4)
- Kpna6 (karyopherin subunit alpha 6)

Genes annotated directly: enables, IEA; IBA (4):
- Kpna3 (karyopherin subunit alpha 3)
- ENSRNOG00000069417
- Kpna7 (karyopherin subunit alpha 7)
- Kpna5 (karyopherin subunit alpha 5)

Identifier: GO:0061608
Parent terms: is a nucleocytoplasmic carrier activity
